Organism: Mus musculus
Source: Mouse Genome Informatics, Mammalian Phenotype annotations of single-gene genotypes

Genes whose perturbation gives this phenotype (38):
- Acvrl1 (activin A receptor, type II-like 1): Acvrl1<tm1Enl>/Acvrl1<tm1Enl> PMID:10716993
- Axin1 (axin 1): Axin1<Fu-Tg1>/Axin1<Fu-Tg1> PMID:19204372; Axin1<Fu-ki>/Axin1<Fu-Tg1> PMID:8536979; Axin1<tm3Cos>/Axin1<tm3Cos> PMID:19204372; 1 more
- Bmp10 (bone morphogenetic protein 10): Bmp10<tm1Shou>/Bmp10<tm1Shou> PMID:23812757
- Cep20 (centrosomal protein 20): Cep20<tm1.1(KOMP)Vlcg>/Cep20<tm1.1(KOMP)Vlcg> PMID:33686659
- Cxadr (coxsackie virus and adenovirus receptor): Cxadr<tm1Dvst>/Cxadr<tm1Dvst> PMID:16079292
- Dnttip1 (deoxynucleotidyltransferase, terminal, interacting protein 1): Dnttip1<em1Shmc>/Dnttip1<em1Shmc> PMID:32591534
- Efnb2 (ephrin B2): Efnb2<tm1.1Henk>/Efnb2<tm1.1Henk> PMID:15223333
- Etv6 (ets variant 6): Etv6<tm1Sho>/Etv6<tm1Sho> PMID:9250681
- F3 (coagulation factor III, tissue factor): F3<tm1Dco>/F3<tm1Dco> PMID:8779717
- Fosl1 (fos-like antigen 1): Fosl1<tm1Wag>/Fosl1<tm1Wag> PMID:11044407
- Foxo1 (forkhead box O1): Foxo1<tm1.1Dac>/Foxo1<tm1.1Dac> PMID:22055502
- Gata1 (GATA binding protein 1): Gata1<tm5(GATA3)Sho>/Y PMID:9576834
- Gata2 (GATA binding protein 2): Gata2<tm1Sho>/Gata2<tm1Sho> PMID:8078582
- Gna13 (guanine nucleotide binding protein, alpha 13): Gna13<tm1Soff>/Gna13<tm1Soff> PMID:15919816
- Ift38 (intraflagellar transport 38): Cluap1<tm1a(KOMP)Wtsi>/Cluap1<tm1a(KOMP)Wtsi> PMID:23351563
- Jag1 (jagged 1): Jag1<Mhdahtu>/Jag1<Mhdahtu> PMID:11259677
- Kctd10 (potassium channel tetramerisation domain containing 10): Kctd10<tm1.2Zji>/Kctd10<tm1.2Zji> PMID:25401743
- l11Jus19: l11Jus19/l11Jus19 PMID:12955145
- Lemd3 (LEM domain containing 3): Lemd3<Gt(XST167)Byg>/Lemd3<Gt(XST167)Byg> PMID:16943282
- Mecom (MDS1 and EVI1 complex locus): Mecom<tm1Mmor>/Mecom<tm1Mmor> PMID:9256345
- Mideas (mitotic deacetylase associated SANT domain protein): Mideas<em1Shmc>/Mideas<em1Shmc> PMID:32591534
- Nodal (nodal growth differentiation factor): Nodal<TgR(MPSVNeo)413.dRob>/Nodal<tm4Rob> PMID:12842913
- Nrg1 (neuregulin 1): Nrg1<tm1Cbm>/Nrg1<tm1Cbm> PMID:7477375; Nrg1<tm2Cbm>/Nrg1<tm2Cbm> PMID:7477375
- Pnpla6 (patatin-like phospholipase domain containing 6): Pnpla6<tm1Mos>/Pnpla6<tm1Mos> PMID:14749382
- Ppp1r35 (protein phosphatase 1, regulatory subunit 35): Ppp1r35<tm1.1(KOMP)Vlcg>/Ppp1r35<tm1.1(KOMP)Vlcg> PMID:32628936
- Ptprb (protein tyrosine phosphatase receptor type B): Ptprb<tm1Dgen>/Ptprb<tm1Dgen> PMID:16514057
- Rpgrip1l (Rpgrip1-like): Rpgrip1l<tm1Urt>/Rpgrip1l<tm1Urt> PMID:17553904
- Rspo3 (R-spondin 3): Rspo3<tm1.2Jcob>/Rspo3<tm1.2Jcob> PMID:22610508
- S1pr1 (sphingosine-1-phosphate receptor 1): S1pr1<tm1Rlp>/S1pr1<tm1Rlp> PMID:11032855
- Shc1 (src homology 2 domain-containing transforming protein C1): Shc1<tm1Paw>/Shc1<tm1Paw> PMID:10809671
- Slc8a1 (solute carrier family 8 (sodium/calcium exchanger), member 1): Slc8a1<tm1Yin>/Slc8a1<tm1Yin> PMID:10967099
- Smad1 (SMAD family member 1): Smad1<tm1Sor>/Smad1<tm1Sor> PMID:15198985
- Sos1 (SOS Ras/Rac guanine nucleotide exchange factor 1): Sos1<tm1Dlb>/Sos1<tm1Dlb> PMID:9030684
- Spint1 (serine protease inhibitor, Kunitz type 1): Spint1<tm1Hk>/Spint1<tm1Hk> PMID:15964823
- Tcf7l1 (transcription factor 7 like 1 (T cell specific, HMG box)): Tcf7l1<tm2Efu>/Tcf7l1<tm2Efu> PMID:14668413
- Tgfbr2 (transforming growth factor, beta receptor II): Tgfbr2<tm1.1Karl>/Tgfbr2<tm1.1Karl> PMID:12091349
- Xbp1 (X-box binding protein 1): Xbp1<tm1Nogu>/Xbp1<tm1Nogu> PMID:10425189
- Xiap (X-linked inhibitor of apoptosis): Xiap<tm1Vdr>/Xiap<tm1Vdr> PMID:22327219

Phenotype: enlarged pericardium
extended fibroserous membrane covering the heart and beginning of the great vessels
Identifier: MP:0000291
Synonyms: enlarged pericardial sac; increased pericardium size
Parent terms: is a abnormal pericardium morphology
